Organism: Homo sapiens
Source: Harmonizome dataset DISEASES Experimental Gene-Disease Association Evidence Scores
Set type: disease
Association: gene-disease associations by integrating evidence from experimental studies
Measurement: genetic association by data aggregation from genome-wide association and other genetic association studies

Genes (7):
- SLC45A2 (solute carrier family 45 member 2)
- PADI6 (peptidyl arginine deiminase 6)
- EIF2S2 (eukaryotic translation initiation factor 2 subunit beta)
- KRT5 (keratin 5)
- UBAC2 (UBA domain containing 2)
- MC1R (melanocortin 1 receptor)
- TYR (tyrosinase)

Gene list: integumentary system cancer
An organ system cancer that is located_in the skin, hair and nails. (Human Disease Ontology, DOID_0060122)
